Inter-alpha-trypsin inhibitor heavy chains (ITIH)
Homo sapiens, HGNC gene groups

Identifier: HGNC group 1840

Members (6):
ITIH1, ITIH2, ITIH3, ITIH4, ITIH5, ITIH6
